microRNA set: RPS6KB2
Species: Homo sapiens
Database: miEAA, NPInter precursor

microRNAs (4):
- hsa-mir-1296
- hsa-mir-98
- hsa-mir-24-1
- hsa-mir-6838
